histone H3 acetylation (GO:0043966)
Caenorhabditis elegans, WormEnrichr library GO Biological Process GeneRIF Predicted zscore

Set type: genes predicted for the term from their co-expression with genes already linked to it

Genes (195):
act-2, aly-3, ani-1, ari-1.2, arle-14, asd-1, attf-2, atz-1, B0285.3, bmk-1, bra-2, brc-1, bub-3, bud-31, C01G6.3, C02B10.4, C08F8.3, C16C10.4, C34C12.2, C35E7.5, C39B5.2, capg-1, capg-2, ccep-97, cdk-1,
cdl-1, cdt-1, cec-3, cec-4, cec-5, cec-8, ced-9, ceh-83, cfim-2, chdp-1, cht-1, citk-1, crn-1, ctf-4, ctr-9, cya-1, cyb-1, cyk-4, cyn-10, D2030.8, div-1, dnj-23, dnsn-1, dpff-1, dpl-1,
drsh-1, dscc-1, dsh-2, dut-1, efl-1, emb-5, epg-2, ergo-1, erh-2, F09G2.8, F10E9.3, F12F6.1, F13A7.14, F33H2.3, F36D3.1, F44F1.6, F54D5.5, F59E12.1, flh-1, fzy-1, gcna-1, gfl-1, gpr-2, hasp-1, hcf-1,
hcp-4, hcp-6, hel-1, hinf-1, hlh-2, hmg-4, hpl-2, hrpf-2, hsr-9, htz-1, icp-1, ints-9, inx-2, inx-3, isw-1, jhdm-1, K08F9.4, kbp-2, kle-2, let-418, let-49, lex-1, lin-35, lin-37, lin-54,
lin-65, lsd-1, mbtr-1, mcm-10, mcm-3, mcm-4, mcm-5, mcm-7, mes-4, mig-14, mis-12, mrg-1, mys-1, nasp-2, ndc-80, nop-1, nrde-3, orc-4, orc-5, pabp-2, par-2, pbrm-1, pcmd-1, pcn-1, penr-1,
pig-1, plk-1, pola-1, pold-2, pqn-59, pri-1, pri-2, prp-19, R11H6.5, rae-1, rba-1, rfc-1, rfc-3, rif-1.1, rnh-2, rnr-1, rpa-1, rpa-2, rpb-3, rsa-2, rsp-2, rtfo-1, san-1, sas-5, sas-6,
scc-1, sdc-1, set-1, set-10, set-21, set-4, sex-1, sgo-1, ska-1, skp-1, snfc-5, snu-66, spd-2, spdl-1, spt-16, ssup-72, suds-3, sut-6, swsn-2.2, swsn-4, swsn-6, swsn-7, swsn-9, T05H10.4, T05H4.11,
T19H12.2, tba-1, tbb-1, top-1, top-2, tost-1, tyms-1, ulp-2, unc-37, unc-59, ung-1, vrk-1, wapl-1, wdr-5.1, Y45G5AM.7, Y75B8A.18, zen-4, ZK1053.4, znf-207, ztf-18
